Kinase: TESK1 (testis associated actin remodelling kinase 1)
Species: Homo sapiens
Database: KEA3, PIPs library
Content: binding partners predicted by PIPs

Interacting proteins (46):
ITK, ZAP70, CBL, SH2B3, STAT2, PIK3R2, NCK2, SLA2, JAK1, CBLB, STAT4, BTK, TYK2, STAT6, STAT3, SYK, GRB2, EGFR, CDC23, MATK, PLCG1, CDC25A, TXK, SRC, PRKCG,
CSK, VAV1, PTPN6, FYN, PABPC1, KLK3, ICAM3, SH2D2A, ACTG1, NCK1, FER, RASA1, STAT1, FGR, LYN, INSR, LCP2, RAF1, ABL2, SH3BP2, ERBB3
